uterine endometrial cancer cell
Homo sapiens, TISSUES (Jensen lab), knowledge channel; confidence from 1 to 5

More than 95% of uterine cancers arise in the endometrium. Endometrial cancer develops when the cells that make up the endometrium become abnormal and grow uncontrollably.

Identifier: BTO:0003871
Parent terms: is a uterine cancer cell
Aspect: BrendaTissueOBO

Genes annotated directly: confidence 4, UniProtKB-RC (44):
ACTBL2 CCDC9B CDCA2 COX15 DNAJA4 EIF4G1 FAR1 FKBP10 FLNB FN1 HELLS IGF2BP3 MIB1 MPZL2 NEMP1 NUP54 PHF8 PMS2 PSPH RABEPK RNF114 RTL10 SLC35B3 SLC36A1 SLC41A1
SRSF5 STARD8 SUGP2 TIPARP TMCC1 TMEM192 TMTC3 TRUB1 TSHZ3 TUT7 ULBP2 VPS39 WDR44 WIPF1 YWHAG ZBTB33 ZMYM2 ZNF550 ZNF772
